TG(18:2(9Z,12Z)/22:4(7Z,10Z,13Z,16Z)/20:3n6)
Homo sapiens, Harmonizome dataset HMDB Metabolites of Enzymes

Link: http://www.hmdb.ca/metabolites/HMDB52714
Set type: metabolite
Association: protein-metabolite associations by manual literature curation
Measurement: association by literature curation

Genes (34):
PNPLA4, APOC3, APOA1, LIPG, CPT1A, PNLIPRP2, PNLIP, CEL, DGAT2, CPT2, MTTP, PLB1, PNPLA3, CD36, LIPA, CES1, MOGAT2, APOB, CETP, LIPE, APOA5, P4HB, MOGAT1, LPL, MGLL,
APOA4, APOE, SLC27A1, DGAT1, CPT1B, MOGAT3, LIPC, LIPF, PNLIPRP1
